GO term: L-lysine transmembrane transporter activity
Species: Xenopus tropicalis
Database: Gene Ontology annotations
Description: Enables the transfer of L-lysine from one side of a membrane to the other. L-lysine is 2,6-diaminohexanoic acid.
Identifier: GO:0015189
Parent terms: is a basic amino acid transmembrane transporter activity; is a L-amino acid transmembrane transporter activity
Child terms with annotated genes: high-affinity lysine transmembrane transporter activity (1); L-lysine:L-arginine antiporter activity (1)
Aspect: molecular function
Evidence codes: IBA biological aspect of ancestor

Genes annotated directly: enables, IBA (7):
MGC69309, slc66a1, slc66a1l, slc7a1, slc7a2, slc7a2.2, XB5947741

Further genes annotated to more specific terms (2):
slc25a29, slc7a6
